# DNA Strand Elongation Involved in DNA Replication (GO:0006271)

Organism: Homo sapiens
Source: Enrichr library GO Biological Process 2026
Set type: genes annotated to a Gene Ontology biological process
Resource: http://www.geneontology.org/

Genes (13):
- RFC4 (replication factor C subunit 4)
- MCM4 (minichromosome maintenance complex component 4)
- MCM7 (minichromosome maintenance complex component 7)
- MCM3 (minichromosome maintenance complex component 3)
- LIG1 (DNA ligase 1)
- POLA1 (DNA polymerase alpha 1, catalytic subunit)
- POLE (DNA polymerase epsilon, catalytic subunit)
- RFC3 (replication factor C subunit 3)
- POLD3 (DNA polymerase delta 3, accessory subunit)
- POLE3 (DNA polymerase epsilon 3, accessory subunit)
- LIG3 (DNA ligase 3)
- PCNA (proliferating cell nuclear antigen)
- POLD2 (DNA polymerase delta 2, accessory subunit)
